GO term: Arp2/3 complex-mediated actin nucleation
Species: Macaca mulatta
Database: Gene Ontology annotations
Description: The actin nucleation process in which actin monomers combine to form a new branch on the side of an existing actin filament; mediated by the Arp2/3 protein complex and its interaction with other proteins.
Identifier: GO:0034314
Synonyms: actin filament branch nucleation; branched actin filament nucleation
Parent terms: is a actin nucleation
Aspect: biological process
Evidence codes: IBA biological aspect of ancestor; IEA electronic annotation

Genes annotated directly (3):
- ACTR3B (actin related protein 3B): involved in, IBA
- WHAMM (WASP homolog associated with actin, golgi membranes and microtubules): involved in, IBA
- JMY (junction mediating and regulatory protein, p53 cofactor): involved in, IBA

Genes annotated directly: involved in, IEA (6):
IQGAP2, ARPC5, ARPC1B, TTLL3, ARPC4, TRIM27

Genes annotated directly: involved in, IBA; IEA (5):
- A0A1D5QYU5
- WIPF3 (WAS/WASL interacting protein family member 3)
- ARPC2 (actin related protein 2/3 complex subunit 2)
- ARPC3 (actin related protein 2/3 complex subunit 3)
- ACTR3 (actin related protein 3)

Genes annotated directly: involved in, IEA; IBA (4):
ARPC1A, WASHC1, ACTR2, ARPC5L
